L-valine:2-oxoglutarate transaminase activity
Bos taurus, Gene Ontology annotations

Catalysis of the reaction: L-valine + 2-oxoglutarate = 3-methyl-2-oxobutanoate + L-glutamate.

Identifier: GO:0052655
Synonyms: L-valine aminotransferase activity; L-valine-2-oxoglutarate transaminase activity
Parent terms: is a branched-chain-amino-acid:2-oxoglutarate transaminase activity
Aspect: molecular function
Evidence codes: IBA biological aspect of ancestor; IEA electronic annotation; ISS sequence or structural similarity

Genes annotated directly (2):
- LOC785193 (branched-chain-amino-acid aminotransferase, cytosolic-like): enables, IBA
- BCAT2 (branched chain amino acid transaminase 2): enables, ISS; IBA; IEA
